Organism: Mus musculus
Source: Alliance of Genome Resources disease annotations
Evidence codes: IEA electronic annotation

Associated genes (1):
- Dcxr (dicarbonyl L-xylulose reductase): implicated via orthology, IEA based on DCXR (Hsa)

Disease: pentosuria
An amino acid metabolic disorder characterized by excretion of excess pentose L-xylulose (1-4 g/day) in the urine that has material basis in homozygous or compound heterozygous mutation in DCXR on 17q25.3.
Identifier: DOID:0111258
Synonyms: essential pentosuria; L-Xylulose reductase deficiency; L-Xylulosuria; PNTSU; xylitol dehydrogenase deficiency
Parent terms: is a autosomal recessive disease; is a carbohydrate metabolic disorder; is a amino acid metabolic disorder
